Set: YES1
Species: Homo sapiens
Database: Enrichr library BioPlex 2017
Set type: proteins that physically interact with the named protein or belong to its complex
Resource: http://bioplex.hms.harvard.edu/

Genes (26):
- ACBD7 (acyl-CoA binding domain containing 7)
- AIP (AHR interacting HSP90 co-chaperone)
- C1QL4 (complement C1q like 4)
- CCDC186 (coiled-coil domain containing 186)
- CCNL2 (cyclin L2)
- CCR1 (C-C motif chemokine receptor 1)
- CDC37 (cell division cycle 37, HSP90 cochaperone)
- CYP2S1 (cytochrome P450 family 2 subfamily S member 1)
- DUSP22 (dual specificity phosphatase 22)
- FGR (FGR proto-oncogene, Src family tyrosine kinase)
- FYN (FYN proto-oncogene, Src family tyrosine kinase)
- GJB7 (gap junction protein beta 7)
- HOXB5 (homeobox B5)
- HSP90AA4P (heat shock protein 90 alpha family class A member 4, pseudogene)
- HSP90AA5P (heat shock protein 90 alpha family class A member 5, pseudogene)
- HSP90AB3P (heat shock protein 90 alpha family class B member 3, pseudogene)
- HSP90AB4P (heat shock protein 90 alpha family class B member 4, pseudogene)
- KIFAP3 (kinesin associated protein 3)
- MED21 (mediator complex subunit 21)
- NCSTN (nicastrin)
- PCDHGC3 (protocadherin gamma subfamily C, 3)
- PRUNE2 (prune homolog 2 with BCH domain)
- SERPINB2 (serpin family B member 2)
- SLC25A11 (solute carrier family 25 member 11)
- SLC25A41 (solute carrier family 25 member 41)
- TMEM185A (transmembrane protein 185A)
